protein O-acetylglucosaminyltransferase activity
Macaca mulatta, Gene Ontology annotations

Catalysis of the reaction: UDP-N-acetyl-D-glucosamine + [protein]-L-serine = UDP + [protein]-3-O-(N-acetyl-D-glucosaminyl)-L-serine, or UDP-N-acetyl-D-glucosamine + [protein]-L-threonine = UDP + [protein]-3-O-(N-acetyl-D-glucosaminyl)-L-threonine.

Identifier: GO:0097363
Synonyms: O-GlcNAc transferase; O-linked N-acetylglucosaminyltransferase; OGTase; protein O-GlcNAc transferase activity; UDP-N-acetyl-D-glucosamine:protein-O-beta-N-acetyl-D-glucosaminyl transferase
Parent terms: is a acetylglucosaminyltransferase activity; is a catalytic activity, acting on a protein
Aspect: molecular function
Evidence codes: IBA biological aspect of ancestor; IEA electronic annotation

Genes annotated directly (3):
- EOGT (EGF domain specific O-linked N-acetylglucosamine transferase): enables, IEA; IBA
- POMGNT2 (protein O-linked mannose N-acetylglucosaminyltransferase 2 (beta 1,4-)): enables, IBA; IEA
- OGT (O-linked N-acetylglucosamine (GlcNAc) transferase): enables, IEA; IBA
